# 'de novo' NAD+ biosynthetic process from L-tryptophan

Organism: Danio rerio
Source: Gene Ontology annotations
Aspect: biological process
Evidence codes: IBA biological aspect of ancestor; IEA electronic annotation

The chemical reactions and pathways resulting in the formation of nicotinamide adenine dinucleotide (NAD+), beginning with the catabolism of L-tryptophan into the precursor quinolinate. NAD+ is a coenzyme that interconverts with its reduced form, NADH, in many redox and catabolic reactions.

Genes annotated directly (4):
- kynu (kynureninase): involved in, IEA
- afmid (arylformamidase): involved in, IEA
- kmo (kynurenine 3-monooxygenase): involved in, IEA
- haao (3-hydroxyanthranilate 3,4-dioxygenase): involved in, IBA; IEA

Identifier: GO:0034354
Synonyms: 'de novo' NAD biosynthetic process from L-tryptophan
Parent terms: is a aromatic amino acid metabolic process; is a NAD+ biosynthetic process; is a indole-containing compound metabolic process; is a proteinogenic amino acid metabolic process
